Organism: Homo sapiens
Source: Human Phenotype Ontology gene annotations

Genes with this phenotype in their diseases (1):
- TPP2 (tripeptidyl peptidase 2): immunodeficiency 78 with autoimmunity and developmental delay (OMIM:619220, 1/1)

Phenotype: Facial papilloma
Identifier: HP:0040167
Synonyms: Facial verruca; Facial wart
Parent terms: is a Abnormality of facial soft tissue; is a Papilloma
